# neuroblast NB5-2

Organism: Drosophila melanogaster
Source: FlyBase phenotype annotations (phenotypic class, or the anatomical structure affected)

Neuroblast that delaminates at stage 1 in the medial column (Hartenstein and Campos-Ortega, 1984). It generates a single motorneuron innervating muscle 12 via the SNb and a large number of interneurons, which constitute most of the posterior commissure (Schmid et al., 1999). In the embryo, one of these cells can be found in each hemisegment from S2-A8 (Birkholz et al., 2013; Urbach et al., 2016). In the larva, it resumes proliferation in at least S3-A7 (Lacin and Truman, 2016). The neurons that develop from this neuroblast after larval hatching form postembryonic lineage 6 (Lacin and Truman, 2016).

Genes whose perturbation gives this phenotype (6):
- Delta (delta): Delta<RevF10> (germline clone) PMID:9169848; Delta<RevF10> PMID:9169848
- Egfr (Epidermal growth factor receptor): Egfr<f2> PMID:9693134
- vnd (ventral nervous system defective): vnd<6> PMID:8050360
- wg (wingless): wg<l-17> PMID:19088087; wg<l-17> PMID:7958415
- SoxN (SoxNeuro): SoxN<U6-35> PMID:12183374; SoxN<GA1192> PMID:12183372
- N (Notch): N<55e11> (germline clone) PMID:9169848

Further genes annotated to more specific terms (1):
mud

Identifier: FBbt:00001376
Synonyms: lineage 6 neuroblast; lineage NB5-2 neuroblast; NB 6; neuroblast 6; neuroblast NB5-2; neuroblast vm
Parent terms: is a stage 1 neuroblast; is a segmentally-repeated neuroblast
Child terms with annotated genes: abdominal neuroblast NB5-2 (1)
